Organism: Caenorhabditis elegans
Source: WormBase anatomy annotations

Genes expressed here (2):
- ceh-2 (Homeobox protein ceh-2): WBPaper00005973
- dgn-1 (Dystroglycan 1): WBPaper00027321

Structure: e2DL
Pharyngeal epithelial cells
Identifier: WBbt:0004554
Parent terms: is a e2
